Organism: Homo sapiens
Source: DisGeNET, all sources (part 2 of 2)
Class: Neoplastic Process

Score below 0.1, mostly text-mined, continued:
AGO1, UQCRQ, SALL3, IL17B, RND1, PDLIM3, PRPF19, HTRA2, MCTS1, LINC00339, SENP1, ICOS, GPSM2, HILPDA, PADI1, OSGIN1, STOML2, IL20, IL21R, GEMIN4, HDGFL3, TAS2R13, HEBP1, GLOD4, GAL,
CRYL1, IRAK4, CHCHD2, CKLF, PLCE1, IGF2-AS, NT5C3A, TFDP3, DACT1, ZBTB7A, UCHL5, CXXC5, VTA1, AZIN1, MED15, STK26, RSF1, IL17D, DUOX1, PPIL3, FAM3B, TREM2, TREM1, EGLN1, PARP14,
UGT1A1, DYM, TENT5C, ST7L, TEX10, CYP2W1, YTHDF1, CMTM6, AGGF1, AKIRIN2, PRMT6, MAP1S, STEAP3, PSPC1, TMEM100, CHDH, ZNF331, HES6, GPRC5D, SMPD3, RBM38, SOX6, NLRP2, CDC37L1, MFN1,
VAC14, CCDC88A, ENAH, CCAR1, KDM3A, GABRQ, GPRC5C, ERBIN, NXF3, GKN1, ZC3HAV1, FSTL5, C1GALT1, DHX33, OTUD7B, CHPT1, CTNNBIP1, CIAPIN1, GOPC, SMURF1, CEMIP, BIRC6, HEG1, MAVS, TRIB3,
CXCL16, SRPRB, OVOL2, OPRPN, EPS15L1, SELENOK, DMRT3, ACE2, SENP2, PBOV1, APOBEC3G, SH2D4A, ERVK-6, PBLD, SMOC2, CENPK, NOD2, ROBO3, RAB17, FBRS, SOX17, NSD1, PDIA2, IL25, PCDH20,
PINK1, RHPN1-AS1, VKORC1, FTO, MAPKAP1, FAT4, NLRX1, TBL1XR1, SUV39H2, HDAC11, ADM2, DHDDS, CPEB4, ULBP1, LPAL2, DUSP16, POLR1HASP, SLC38A1, TRIM7, TCF7L1, AKR1E2, GUCD1, TLN2, CRISPLD2, ITCH,
MARVELD1, CCDC8, MAGT1, NLRC5, LOXL4, CIAO2A, PHF6, BRMS1L, AKT1S1, MCM8, ZGPAT, AFAP1L2, SPZ1, GLIS2, ACCS, GPT2, CBX2, LINC00467, C19orf48P, TRIM52, RITA1, KRT88P, TSPYL5, UNC5A, LINC00473,
PYGO2, MTG1, DNER, EGLN3, SAT2, MCM3AP-AS1, MAL2, CYGB, C1QTNF6, FOXP4, ANIB1, LRG1, DCD, LINC00161, GSTO2, CYP2R1, MSI2, KLF17, CHMP4B, PIGU, TRIM71, PPARGC1B, ACOT12, NEK7, GATA5,
CTCFL, MTCL2, ADAMTS14, PRICKLE1, IL34, RBFOX3, SPC24, BNIPL, GPBAR1, FEZF1-AS1, PDIA3P1, SPRED2, TIGIT, MPEG1, DDIAS, HEPACAM, OPN5, SPDYA, RICTOR, CADM2, LINC01018, TINCR, IL4I1, TIPRL, IFNL2,
SNHG10, CISD3, STPG4, RABL3, PHACTR2-AS1, HOXA-AS2, LIN9, CELIAC2, RSPO2, ACTBL2, SOX2-OT, PWAR4, RBMY1D, RPL13AP20, LINC01138, FENDRR, MIRLET7E, MIR124-1, MIR134, MIR154, MIR16-1, MIR181A2, MIR190A, MIR198, MIR299,
MIR9-2, MIR95, MIAT, POTEKP, MIR302C, MIR328, MIR339, MIR345, MIR376C, MIR373, RGMB-AS1, DUXAP8, JPX, MIR433, MIR146B, MIR202, MIR432, MIR181D, MIR522, MIR502, MIR504, MIR505, POTEM, LINC00205, CERNA2,
MT1IP, RASSF10, MIR570, MIR577, MIR584, MIR596, MIR621, MIR630, MIR655, MIR657, TSPY3, CARMN, MIR769, MIR802, MIR450B, MIR888, MIR147B, MIR374B, MIR301B, MIR942, MIR943, MIR708, MIR190B, UBE2CP3, TSPY10,
H3C9P, MIR1249, MIR1258, MIR1307, MIR1207, MIR1297, MIR1236, MIR1301, MIR1323, MIR761, MIR449C, MIR3127, MIR466, MIR23C, MIR3613, MIR3651, RAD51-AS1, DCST1-AS1, MAGI2-AS3, LUCAT1, PCAT6, THORLNC, LINC00665, LINC00707, C1QTNF1-AS1,
MIR4458, MIR4510, MIR1269B, HEIH, LINC00210, PANDAR, CASC9, IATPR, PCBP2-OT1, GHET1, LINC01419, PERCC1, LOC106128905, ERVK-32, LOC110283621, LNCARSR, LNCRNA-ATB, A1BG, NAT1, AAVS1, ABCA2, ABCF1, ABL2, ACAA1, ACADS,
ACADSB, ACO1, ACP1, ACP5, ACTA2, ACVRL1, ADA, ADAM8, ADCY5, ADD3, PLIN2, ADORA2B, ADRA2A, GRK3, AP1G1, AGA, AGTR2, NR0B1, ALAD, ALAS2, ABCD2, ALDOA, ALDOB, ALOX12, ERGIC1,
AMD1, AMD1P2, AMELX, AMELY, AMFR, AMPD2, AMY1A, AMY1B, AMY1C, ANXA2P2, ANXA6, ANXA11, APOA4, APOC2, APOC4, APOD, AQP1, AQP4, RHOB, ARHGAP1, ARHGAP4, ARHGAP5, ARHGDIB, ARL2, ARRB1,
ART1, ASCL1, ASCL2, ASIP, ASL, ZFHX3, ATF1, ATIC, ATOH1, ATP4B, ATRX, AVPR2, B2M, BAGE, ADGRB1, BAK1, BARD1, BCKDHB, BCL2A1, BCL6, BCR, BCYRN1, BGLAP, BLMH, CXCR5,
BLVRA, BNC1, BMP1, BMX, BST2, BTC, BTF3P11, BTK, C1QBP, GAS8-AS1, CA3, CA12, CACNA1S, CACNA2D1, SLC25A20, CALD1, CALML3, CANX, CASP2, CASP7, CCKBR, CCNC, CCT6A, CD3G, CD9,
MS4A1, CD27, ENTPD2, CD74, ADGRE5, CDA, SEPTIN7, CDC34, CDH4, CDH5, CDH8, CDH11, CDH15, CDO1, CDX1, CEBPE, CECR, CES1, CETN1, CGA, CEACAM8, CHAD, CHD4, CHGB, CHRNA3,
CHRNA4, CHUK, CIRBP, AP2M1, CLN3, CCR4, CMKLR1, PLK3, CNP, CNR1, CNTF, COL3A1, COL4A3, COL8A2, CORT, CPD, CR1, CRABP1, CRAT, CRH, CRIP1, CRMP1, HAPLN1, CRX, CRY1,
CRYAB, CSF3, CSN2, CSN3, CSNK1E, CSNK2A2, CSNK2B, SLC25A10, CST1, CST6, CSTA, CTBS, CTH, CTPS1, CTRL, CTSH, CYBA, CYP2A7, CYP4B1, CYP11A1, CYP51A1, DAB2, DGKG, DAPK1, BRINP1,
DBP, DCK, DDB1, DDC, DDX1, DHX15, GSDME, DIO1, DIO3, DLAT, DLX2, DLX4, DMBT1, SARDH, DMRT1, DNM2, TRDMT1, DPAGT1, DPT, DPYS, DPYSL3, DRG2, DSG2, DUSP4, DUSP9,
DUT, EBF1, GPR183, EBM, EEF1B2, EEF1B2P2, EEF1D, EFNA5, EFNB1, EHHADH, EIF4A1, EIF4B, EIF4EBP2, EIF4G1, SERPINB1, ELF1, ADGRE1, EPB41, EPHA4, EPHA5, EPHA8, EPS8, EPS15, NR2F6, EREG,
ERCC5, ERCC6, ERH, ETFDH, F7, F12, ACSL3, BPTF, FANCG, FCAR, FCGRT, FDX1, FES, FGF9, GPC5, FGG, FHL1, VEGFD, FKBP5, FOXJ1, FOXE1, FLI1, FLII, FLOT2, FLT3,
FLT3LG, FOLR1, FOLR2, FXN, FRA5C, FRA7G, FRK, FSHR, FUSE, FUT2, FUT5, GAGE1, GABPB1, GABRA3, GABRB3, GAGE4, GAGE5, B4GALNT1, GALK1, GALNT1, GALNT2, GALT, GARS1, GAS2, DRC4,
GATA2, GBA1, GBA1LP, OPN1MW, GFAP, GFRA1, GFRA2, GGT5, GCLM, GLP1R, GLRA2, GMDS, GNAI2, GNAI3, GNRHR, GOLGB1, GP1BA, GP2, GPD1, CCR10, XCR1, UTS2R, GPER1, GPR37, GPR39,
FFAR3, FFAR2, GPX4, GRB7, GRP, GSK3A, GSTM3, GTF2B, GTF3A, GUSB, GYPA, GYPC, H1-0, H3-3A, H3-3B, HAS1, HAS3, HBE1, HCRT, CFHR1, NRG1, HHEX, HIP1, MNX1, HLA-DRA,
HLA-DRB4, MR1, HLX, FOXA3, SLC29A2, HNRNPH3, HNRNPU, HOXA9, HOXA11, HOXC6, HOXC8, HOXD8, HPCAL1, HPR, AGFG1, HRH1, HRG, HSD11B2, HSD17B2, HSD17B4, HSF2, HSF4, HSPA1L, HSPA2, HSPA6,
HSP90AA2P, HTN3, HTR1D, HUS1, IBSP, MRPL58, ID4, IDE, CFI, IFIT3, IGFBP5, IHH, IL4R, IL7, IL9R, IL10RB, IL11RA, IL13RA2, IL16, FOXK2, IMPDH2, INHA, INHBA, INPP5D, INSRR,
PDX1, IREB2, IRF7, ITGA2B, ITGA3, ITGA7, ITGA9, ITGAM, ITGB2, EIF6, ITGB5, ITGB6, ITPR3, IVL, JAG2, ANOS1, KCNA2, KCNA5, KCND2, KCNH1, KCNJ3, KCNJ11, KCNK2, KCNN4, KCNQ1,
KIF2A, KIR2DL2, KIR2DS3, KIR2DS4, KLK2, KLRB1, KLRD1, KIF22, KPNA3, TNPO1, KRT4, KTN1, L1CAM, LAD1, LAIR1, LAMA2, LAMA4, LAMA5, LAMB1, RPSA, LBP, LBR, LCK, LCP1, LDHB,
LIG4, LIPE, FADS1, LLGL1, LMO2, LRP1, LRP5, LRPAP1, LTBP1, LTBP2, LTBP3, LTBR, LY6E, LYZ, CAPRIN1, MAFG, MAGEA2, MAN2A1, MAOA, MAOB, MAS1, MATN2, MAZ, MC4R, MCF2,
MCM5, MEIS2, MAP3K1, MEST, METTL1, MFGE8, MGAT1, MGAT3, MAP3K11, FOXO4, MMP8, MMP10, MOS, CD200, MPL, MPP2, MPST, MRE11, MSN, MSRA, MT-CYB, MTHFD1, MT-ND1, MTRR, MTX1,
MUC2, MYB, MYBPH, MYCL, MYH6, MYO1E, MYO6, PPP1R12A, NASP, NDP, NDUFB2, RPL10A, NEFH, NEFL, NEU1, NGFR, NHS, NKX3-1, NNAT, NODAL, CNOT4, NPY, NPAS1, NPTX1, SLC11A2,
NRDC, NRF1, NTRK3, ROR2, NUCB1, NUP88, OAS1, OAS2, OCA2, OLR1, OPA1, OPRD1, OPRK1, SLC67A1, ORM1, CLDN11, OTX1, OXA1L, OXCT1, P2RX1, P2RX3, P2RY1, P2RY4, P2RY11, FURIN,
PAFAH1B1, PAK2, PAM, PAX6, PC, PCBP1, PCBP2, SERPINA5, PCNT, PDE3B, PDE6D, PDE1B, PDK2, ENPP1, PFDN4, PFKL, PFKM, PGAM1, PGM1, PGR, SLC25A3, PHEX, PHF2, SERPINI1, PIK3C2A,
PIK3C2B, PIK3R2, PI4KA, PKD2, PKD3, PKLR, PLAG1, PLAUR, PLCB2, PLCG2, FXYD3, PLOD1, PLOD2, PLXNA1, PLXNA2, PNN, SEPTIN4, POLR2C, POLR2E, POLR2K, POR, POU3F1, POU3F3, POU4F1, POU5F1B,
PPOX, PPP1CA, PPP1CB, PPP1R3C, PPP2R1A, PPP2R1B, PPP2R2C, PPP2R3A, PPP6C, PPT1, SRGN, PRKACG, PRKCE, PRKCI, PRKCSH, PRKCZ, MAPK11, MAPK10, MAP2K3, MAP2K6, DNAJC3, PRNP, PROS1, PRPS1, PRSS3,
PRSS8, KLK10, PSAP, PSEN2, PSG4, PSG5, PSMA6, PSMB2, PSMB8, PSMC3, PSMC6, PSMD1, PSMD2, PSMD7, PSMD8, TAS2R38, PTGDR, PTGER2, PTN, QSOX1, PTPN2, PTPN4, PTPN14, PTPRD, PTPRH,
PTPRN, PTPRN2, PTPRO, PTS, NECTIN1, ALDH18A1, RAB3A, RAD51D, RAP1B, RAP2B, RARRES1, RBBP4, RBBP5, RBBP7, RBM3, RBM4, RBP1, OPN1LW, RDX, RECQL, REL, REST, RFC3, TRIM27, RGS4,
RHO, RNASE4, RNASEL, RNF2, RNF6, SNORA73A, RORA, RPGR, RPE, RPL4, RPL7A, RPL8, RPL10, RPL17, RPL23A, RPL24, RPL30, RPL35A, RPL37A, RPL41, RPN2, RPS3, RPS3A, RPS6KA1, RPS6KA2,
RPS10, RPS17, RPS19, RPS24, RRBP1, RTKN, RSU1, RYR2, S100A1, S100A3, S100A12, S100B, MAPK12, SARS1, ATXN7, SCN10A, SCT, SCTR, CCL18, CCL24, CX3CL1, SDCBP, SDHD, SEA, SELE,
SELL, SEMG1, SFPQ, SRSF5, FBXW4, SHOX2, SIAH2, ST3GAL3, SIM2, SIX3, SKIC2, SLAMF1, SLC1A1, SLC1A3, SLC2A4, SLC2A5, SLC4A2, SLC5A1, SLC6A3, SLC6A4, SLC7A1, SLC7A2, SLC8A1, SLC15A2, SLC18A2,
SLC25A1, SLCO2A1, SLC22A5, SLIT3, HLTF, SMPD2, SUMO3, SUMO2, SNCA, SNRPA, SORD, SOS1, SOX5, UAP1, SPTB, SPTBN2, SRI, SRPK2, TRIM21, SSR3, SSRP1, SSTR1, SSTR5, SSX2, SSX5,
ST14, SULT1E1, ELOVL4, STIM1, STK4, STK10, SULT1A3, SVIL, XCL2, SYP, SYPL1, TAC1, TAF1, TAF9, TAL1, TAP2, TARBP1, TBX1, TBCA, TBL1X, TBX2, TBXA2R, TCEA1, TCF12, TCN1,
TCOF1, PPP1R11, CRIPTO, CRIPTO3, TMBIM6, TF, TFAP2C, NR2F1, NR2F2, TFDP2, TFF1, TGFB3, THBD, THOP1, THRA, THRB, THRSP, KLF10, TIE1, TIMP4, TLR5, TMSB4X, TNFRSF1B, TNNI3, TOP1,
TP53BP1, TPD52, TPH1, TPO, CRISP2, TRAF3, TRAF5, TRE-TTC3-1, TRIO, TRIP6, TRO, TSN, TSHR, GFUS, TTN, TTPA, TUBB2A, TUFT1, TULP1, UBC, UBE2A, UBE2B, UBE2D1, UBE2H, UBE2L3,
UBE3A, UCP1, UGT2B15, UGT8, UNG, UQCRH, UTRN, VASP, VBP1, VCL, VEGFB, VIL1, VIPR2, VRK1, WAS, NSD2, WNT10B, WNT11, XBP1P1, XIC, ZIC1, ZNF24, ZNF32, ZNF154, ZNF185,
ZMYM2, ZFAND5, ZNF217, ZNF236, SLC30A1, ZYX, LUZP1, DNALI1, LEPQTL1, FZD5, SCLC1, MANF, REEP5, CP20, PBCA, MAFK, FZD3, ST7, TUSC3, KAT6A, LHX3, CCDC6, SLC25A16, RASSF7, AD5,
TCL1A, PWAR5, ANP32A, AKAP1, ESS2, USP11, KDM5C, SMC1A, TKTL1, TRRAP, ACOX2, BAP1, EOMES, FZD1, FZD4, PLA2G10, SLC25A11, SPARCL1, SOAT2, CAVIN2, GNPAT, DYRK3, CUL4B, CUL1, FOXN1,
KLF11, SORBS2, RAE1, RANBP3, ENC1, MMP23B, MMP23A, HAT1, CST7, COPS3, AGPS, PIAS1, DENR, THOC5, MKNK1, PDLIM4, LY6D, SLC25A12, RUVBL1, RDH16, DNAH17, AKR1C3, PDE5A, EIF3B, EIF3D,
EIF3J, PEA15, GALNT4, TRADD, RNGTT, GPAA1, ADAM21, PABPC4, RAB11A, SNAP23, TNFRSF11A, TNFRSF10C, CDKL1, FGF17, LIN7A, NRP2, DLEU2, ALDH1A2, FCGBP, ST3GAL5, CDC123, CDC16, MCM3AP, CPNE3, BUD31,
PRP4K, CACNA1G, MBD4, WASF1, FUBP3, WASL, PLOD3, NOL3, CDKL2, MAP3K14, PKD2L1, UBA3, UBE2M, RPL14, AIP, PSTPIP1, MAP7, PAPSS1, SYT7, CLDN6, LDB2, CLDN9, SART1, NMI, PDLIM1,
SMC3, P2RX6, PRPF4, HGS, SLC28A1, PCSK7, MAP3K13, BUB3, SLC33A1, LRRFIP1, MAGI1, PNMA1, GCNT3, PDLIM7, MAPKAPK2, STK17B, CYTH3, CYTH2, S1PR2, CD83, TAOK2, TGFBRAP1, RECQL4, LPXN, FADS2,
NCR2, NCR1, MED23, GGPS1, FHL5, RASAL2, PCYT1B, ADAMTS4, PMPCB, GAL3ST1, SPTLC2, NPEPPS, GOSR1, CCL4L2, GTPBP1, NR1D1, CREB5, MAD2L1BP, WTAP, CYTIP, NFE2L3, RIN1, NCOR1, NCOR2, RNF7,
CELSR1, TCL1B, RGS6, NUP155, IKBKE, SH3PXD2A, EIF5B, SDC3, PPIP5K1, CROCC, ST18, DCAF1, TOX, EIF4A3, ATG13, MATR3, BMS1, SERTAD2, CUL7, SPATA2, TRIM14, FARP2, LRIG2, MAGI2, TLK1,
MRC2, KLHL21, RBM19, ARHGAP44, ARNT2, IQSEC1, HELZ, MAFB, THRAP3, RBX1, RCE1, PTBP3, KCNE2, ACOT8, ABI1, PDCD6IP, FRAT1, PIGK, ABCF2, NR1H3, HUWE1, PTPRU, ACTR3, PPIF, SGK2,
HIPK3, ACTR1B, ACTR1A, ARL4C, OPTN, ARFRP1, AASS, PDZK1IP1, ATP6AP2, LPCAT3, ZNF197, RBM5, TXNDC9, EIF1, DDX39A, ANGPTL7, GDF11, TRIB1, ZNF443, CD96, RABEPK, GLYAT, SPRY1, DENND4A, IRX5,
RAMP3, UBE4B, DLEU1, TCIRG1, LANCL1, B3GALT5, SMYD5, CNPY2, CCL26, CITED2, NOD1, PEMT, SPAG11B, MYCNOS, PGRMC2, RBM14, OLFM1, N4BP2L2, FAM3C, ACAA2, VAV3, GPNMB, MERTK, HMGN4, HOXB13,
MIR9-1HG, CREB3, CRTAP, ENOX2, SEMA3C, MYBBP1A, FBXW10, CIB2, DDX17, DEAF1, IPO8, IPO7, GLRX3, PROCR, SLC35A1, CXCL13, AKAP3, RABAC1, TACC2, TXNRD2, ERN2, USP16, HEXIM1, TRIM16, MYL12A,
RAD51AP1, NPRL2, CAMKK2, CELF1, GNA13, TNFSF13B, B3GNT2, FUT9, OGA, TCFL5, MASP2, CHL1, TOB2, PLK2, ARPP19, SEPTIN9, ALDH1L1, PGRMC1, ADAM28, SLC22A7, C1QL1, RAB10, BLCAP, MAN1A2, SPIN1,
KDELR1, TOMM34, PNRC1, IFI44L, EBNA1BP2, YWHAQ, TMED10, COPS6, MAPRE2, TLK2, ATF7, RAB35, RAB31, RIPK3, SOX30, DNAJB4, PRDM5, PTPRT, CD160, IL1RAPL1, KAT7, NUDT6, BAZ2A, LZTS1, TREH,
SEC23IP, IRAK3, DDX20, PRAF2, HPS5, MAN1B1, HRH3, XPOT, DDX19B, USP18, KLHL2, TREX1, B4GALT7, SLCO2B1, ACOT7, CBX3, CLCA4, RASA3, PUF60, ZNF652, VASH1, LMTK2, CHSY1, CILK1, MORC2,
CARD8, BTBD3, RALY, RAB3GAP1, SNW1, P2RX2, PAXIP1, NT5C2, ACIN1, FAIM2, CNOT1, KDM4B, GGA2, SETD1B, SPART, NFASC, KDM6B, EPB41L3, CIC, MPRIP, STAB1, LPIN1, FAM168A, PMPCA, PLEKHM2,
JMJD6, RRS1, SYNE2, PLCB1, CAMTA1, EXOC7, DNMBP, SIN3B, RPGRIP1L, NEDD4L, PPP1R13B, UFL1, MAU2, NCSTN, NCS1, ZFPM2, SLC7A8, SF3B3, ANGPTL2, CBX6, TRAM1, ISCU, SUZ12, SCRIB, CABIN1,
SEC14L2, TSPAN15, SNAPIN, WBP2, GTPBP4, CLDN14, PADI4, DDAH1, CASP14, CCNDBP1, KLHDC2, OPN3, SH3BP1, RUSC1, SSBP2, ARFIP2, GABARAPL1, MAFF, BRD1, BCL2L13, FTSJ1, TFIP11, PANX1, RASGRP3, RAD54B,
BRI3, GCA, TTLL1, TNFAIP8, BACE2, ASF1A, RPL36, MPC2, LETMD1, DCAF13, TRIM58, MTHFD1L, LTAP1, POT1, NELFB, MYRIP, CLIC4, SIN3A, SYF2, PNKD, VIRMA, SH2B1, UNC50, CHMP2B, KRT23,
LRP10, TMEM98, SENP6, HERC4, TOR1AIP1, SERBP1, NOC2L, RSL1D1, RGS22, PTPN22, CABYR, FBXO22, VPS33B, TINF2, CLDN17, HSPB8, PTPN18, SEZ6L2, MYOF, AATF, RGS17, VCX, FETUB, LAT, CACYBP,
ZBTB11, SNX5, INTU, NAAA, VPS4A, HCAR1, OXGR1, GPR162, PCDH17, TINAG, SRPX2, DHDH, BMP10, BHLHE22, ANGPTL3, EIF3K, POLL, EML4, SLCO3A1, DLL1, IGKV1D-43, IGKV3-7, GIT1, BZW2, MRPS18B,
RGCC, MAGEH1, NOB1, MACROD1, CPS1-IT1, ZCCHC4, C1GALT1C1, DROSHA, CFAP20, TBK1, BRD7, CTNNA3, TMOD4, TMOD3, CARD10, NPC1L1, PSMC3IP, TRA2A, SAC3D1, EEF2K, HOOK2, PYCR2, DSE, IL19, PDZRN4,
PSAT1, RHOD, OBP2A, LMCD1, NOP53, ERO1A, TBX21, TLX3, SOX8, ADGRE2, CHST11, MBL3P, PCA3, ASAP1, TRAT1, NTM, TMED5, DERL2, DESI2, PI15, TXNDC12, ADIPOR1, SH3GLB1, RDH11, ASB3,
RLIM, JPT1, DCXR, HSPA14, CRBN, CPA4, GLRX5, MZB1, RNF181, TLR7, BPIFA1, FKBP11, KCNK9, SLC22A17, SLC25A37, WT1-AS, HOOK1, CDC40, PLA1A, ATRAID, PRKAG2, SUCO, SCARA3, PRRX2, ISYNA1,
TRIAP1, UFC1, NCKIPSD, GSKIP, MTFP1, SCLY, VPS54, RAB14, ACKR4, LGSN, TRIM33, SRRT, NOP58, TRMT6, RTRAF, PPIL1, MRPS23, RASD1, MPC1, HECA, CAB39, DNAJB11, UPB1, MSRB1, GHRL,
ARID4B, CD244, RTEL1, CDK12, INPP5K, KDM3B, TUBA8, SHC3, BCO1, PTOV1, FXYD5, FGFRL1, CDHR5, RAB24, RIPK4, NANS, WNT4, DNAJC10, RIN2, RETREG1, KRT20, UGT2B28, SMOX, EPB41L4A-DT, PCDH18,
ROBO4, UGT1A10, LZTFL1, MXRA8, DDX56, CCNJ, PAF1, CRLS1, PDP1, MARCHF5, ZRANB1, TRIM44, BNC2, AHI1, CDHR2, SYTL2, SIDT1, GON4L, BCOR, ANKHD1, BLTP3A, NCAPG2, RNF43, ELOVL2, SEMA4C,
SARS2, COMMD8, UCKL1, HCFC1R1, LAMTOR1, PARPBP, STX17, ENOX1, KIF26B, SLC38A4, PIWIL2, WRAP53, RBM23, DARS2, ARHGEF10L, MSL2, NUDT11, PBRM1, FAM86C1P, ADI1, TRAPPC14, ECHDC2, IMP3, QRSL1, ACER3,
DRAM1, SYNJ2BP, GIMAP5, SLC35C1, STYK1, PI4K2A, TMEM176A, TRPV6, SAGE1, CDCA7L, IL17RB, PLXNA3, GALNT10, SUPT20H, OTUB1, FERMT1, TASP1, SLC39A4, INTS8, TENM3, BTBD7, CNDP2, SEPTIN11, WDR12, PRR11,
MBD5, MBNL3, IL26, UTP6, PAG1, SELENOS, CAND1, UBAP2, PPP2R2D, ZC3H15, TMEM165, BEX1, LMO3, ANGPTL8, NKRF, RAB5IF, BAIAP2L1, BARX1, ALG1, TEX11, LRRC8A, METTL3, PPAN, CCL28, MMP26,
SLC2A9, LINC00470, MUC13, AKIP1, RETN, GPR137, LGALS14, BDH2, COXFA4L2, PAK6, LXN, PMEPA1, MFF, SMYD2, PRDM8, PSMG2, VPS35L, PDXP, PCBP4, CPA6, RAB25, CD248, ZNFX1, ZMIZ1, THAP11,
PBXIP1, SENP7, S100A14, MIF4GD, SCYL1, WDR18, REXO1, INTS2, SERINC1, PCDH19, ZNF398, LRRC7, CRAMP1, ZNF687, EP400, GRAMD1A, MAGEE1, METTL14, WDR19, MARK4, GATAD1, CCAR2, CCNB1IP1, ZNF410, NGB,
WFDC1, ENOPH1, NLRC4, RPRD1B, PRM3, TLNRD1, TRPV4, SCPEP1, IGAN1, KCNK15, DUSP21, MCUR1, ZNF667, CLSPN, TP53AIP1, TSPYL2, PRSS22, SAMSN1, VSIR, ADGRL4, IFIH1, ARHGEF28, RHBDF1, COP1, ARHGAP9,
HIF3A, AKTIP, CPEB1, ANAPC1, NUCKS1, TNS3, PARP12, DEPTOR, YTHDC2, ETNPPL, NIBAN2, NABP1, TTC23, CENPH, MRPS11, MRPS5, CDK15, RTN4R, INTS3, UBE2Z, C8orf33, WNK2, STK33, FUNDC2, CYP4F12,
YIPF2, AHNAK, NABP2, DSCC1, CARD14, APOO, PPDPF, MMP28, FA2H, TNIP2, IRX3, HAUS3, NKAP, CORO7, CHPF, MRPL24, MCPH1, STEAP4, FBXO31, HAND2-AS1, VASH2, METTL8, NAA40, NHEJ1, AGBL2,
CPSF7, ZC3H14, LPCAT1, ATAD5, LINC00472, PDZD7, DENND2D, SCD5, GRHL2, DSN1, WWC2, MYCT1, FBXO11, RUNX1-IT1, SPHKAP, PDGFD, PPP1R2C, CXXC4, SP6, PUS1, COASY, TSGA10, SRCIN1, NDFIP1, LNPK,
ZBP1, CLPTM1L, MOB2, DIAPH3, CCNL2, VMP1, DOCK8, NUAK2, SPRY4, ZNF205-AS1, QTRT1, SH3BGRL3, UCK1, TMUB1, BCL2L12, TEX101, DYNLRB2, DYNLRB1, PARP9, FERMT3, ATG10, RBP5, ARMC10, RAB34, KCTD10,
HDAC10, RACGAP1P1, CTTNBP2, TEX35, TKTL2, ATRIP, MINDY4, SETD3, NBPF3, TRAF7, MAF1, RHBDD1, RPAIN, POLDIP3, BTBD10, COG8, ECRG4, PROK1, RAB11FIP4, SYVN1, MAP3K21, ACRBP, ACSS1, MAP1LC3A, COL25A1,
TUBB6, KISS1R, DGAT2, SPINK7, DPY30, TRIM55, TRIM63, DSCR8, PPP1R9B, MYO18B, LNX1, HDGFL2, USP30, POFUT3, NAA11, TUBA1C, PYROXD2, LMNB2, HPDL, PHF5A, MIR503HG, ZNF503, RIOX2, PARP10, ORAI1,
ATAD1, ZNF382, ATOH8, MASTL, FRMD5, SACK1A, RERG, SNHG12, NKD2, SLC22A16, ZCRB1, DIXDC1, SELENOI, SCIN, RPPH1, KCNK17, SLC25A21, DYNC2I2, EFCAB11, EXOC3L2, MACIR, GADD45GIP1, AOC4P, LRSAM1, PRMT9,
ZNF479, JPT2, UAP1L1, NLRP12, MYADM, LIN52, ZNF300, SLC25A51, MTSS2, GLYATL1, GORAB, NAF1, MILIP, OLFM2, ARHGAP18, PIGS, MUC16, BMS1P20, MYL12B, PRRT2, SLC35A4, TXNRD3, PGLYRP2, FMNL2, OSBPL11,
FBXO17, FCRL1, UHRF2, BATF2, PABIR1, ZMYND19, APOA5, RPL39L, TWIST2, UBE2J2, PRAP1, MMP21, AGAP4, PNLIPRP3, GTSF1, SLAIN1, TPPP2, FRMD6, SENP8, LRRC28, CEP20, CMTM3, TIPE1, B3GALT6, LINC00628,
UHMK1, LIX1L, DIS3L2, ACMSD, OSR1, CD200R1, OCIAD2, ZFP42, EMB, CD109, TRIM50, KLF14, DGKK, AMER1, FUNDC1, FOXR2, TCP10L, MYL6B, CHODL, SELENOM, BRI3BP, UBE2F, LINC00261, ISM1, SESN3,
SPTY2D1, GSC, PRIMA1, CMTM4, SSTR5-AS1, TMED6, MGAT5B, TCAM1P, CFAP52, KCTD11, LINC00974, NOTUM, WIPF2, ZNF418, ZNF542P, LINC00662, B3GALNT2, LDC1P, PDIK1L, TTL, COMMD1, PROM2, GPR155, BTLA, RNF38,
GLIPR2, CCDC50, NCBP2AS2, IGSF11, PAQR3, PPM1K, SPINK13, AGR3, RDH10, TMEM74, CLVS1, SPAAR, FMR1NB, AWAT1, DEUP1, SLC5A8, OTUD7A, SPRED1, TDRD5, CIMAP2, FAM43B, TMPRSS6, APOBEC3H, RASSF6, TENT2,
POFUT4, CLEC4C, PSORS1C1, GSX2, ZNF384, FAM9C, PGAM5, SNAI3-AS1, TXLNA, APOBEC3A, APOBEC3F, TET3, TRIM65, RDM1, LINC01554, PRSS55, CT83, SENP5, SAMD9L, MED19, FOLH1B, CCNY, RTKN2, FABP5P3, ALKBH3,
JAZF1, SDK1, NKAPL, CDC26, TMEM9, NEIL2, FNDC5, CACNA1G-AS1, MPV17L, NUTM1, KANK3, SHPRH, NCR3, HSPA12A, MAGEA2B, ADGRF1, PGBD3, RAB40AL, BCL9L, KLHL35, SPRYD4, KCNRG, SLC46A3, PLA2G4D, PGP,
SLC13A5, LINC00908, ZIK1, ZSCAN1, CYP4A22, C20orf204, MIF-AS1, DUSP28, TUSC7, SLC9C1, F11-AS1, CTBP1-AS, INTS6P1, KIF4B, RGMB, WEE2-AS1, SACK1H, SCAI, TUSC1, TRARG1, TRIM59, EIF4E3, ZAR1, H3C15, TAS2R64P,
ASB16-AS1, NANOS2, ERVMER61-1, ARMH1, SLC6A19, STING1, NRBP2, GLDN, ZNF774, IRGM, RBMY2DP, SERINC2, LINC01193, CCL15-CCL14, NUP43, HLA-V, ZNF233, PCNAP1, DND1, CCDC178, SVBP, MIA3, LINC01116, SLC26A5, SDC4P,
IL31, ZKSCAN4, SNHG5, SUMO4, TPTEP1, C11orf96, LINC01551, SERPINA13P, RTL1, CCL4L1, LINC02875, HES5, HRNR, OGFRP1, ANXA2R, USP27X, ZCCHC13, CSAG3, UOX, SOX9-AS1, LINC00668, SH2D5, DTHD1, VLDLR-AS1, SERTM2,
HOXB-AS3, MIRLET7A3, MIRLET7D, MIR101-2, MIR105-1, MIR1-1, MIR124-2, MIR124-3, MIR128-2, MIR133A1, MIR147A, MIR208A, MIR26A1, MIR26A2, MIR28, MIR30C2, MIR9-1, MIR9-3, HCG25, LINC00857, DBX2, PLIN5, NR2F1-AS1, XRCC6P5, MIR302D,
PLF, SUMO1P3, GIMAP6, HCG11, MIR379, MIR382, MIR422A, A1BG-AS1, CKMT1A, BOLA2, KIR2DL5B, MIR31HG, MIR18B, MIR409, MIR410, MIR488, MIR489, MIR492, MIR498, MIR520E, MIR519C, MIR526B, MIR525, MIR520G, MIR507,
MIR508, MHB, MIR487A, SNORA41, NRON, GRIK1-AS1, EIF3J-DT, MNX1-AS1, MIR9-2HG, TPTE2P1, HHIP-AS1, DLGAP1-AS1, SCFV, PRB2, SPAG11A, PDPK2P, ZG16, BOLA2B, SCARNA13, SCARNA22, LINC00488, SNORA47, SNORD76, PPAN-P2RY11, MIR33B,
MIR411, MIR449B, MIR548B, MIR561, MIR564, MIR571, MIR572, MIR574, MIR575, MIR581, MIR582, MIR591, MIR595, MIR601, MIR602, MIR604, MIR610, MIR616, MIR620, MIR623, MIR625, MIR626, MIR627, MIR632, MIR634,
MIR639, MIR640, MIR641, MIR644A, MIR645, MIR646, MIG7, MIR661, SNHG4, SNORD118, SSX2B, LINC00460, LINC01433, LINC02027, OPN1MW2, KRT8P3, CDK11A, SNORD113-1, HAR1A, HAR1B, MIR758, MIR767, MIR765, MIR770, SNHG8,
SNORD126, TEC, MIR541, MIR875, MIR922, MIR935, MIR944, MIR939, MIR365A, MIR365B, GJE1, FUNDC2P4, IQANK1, C20orf181, KTN1-AS1, MUPP, GABPB1-AS1, LINC00462, AGAP2-AS1, TMC6, SACK1A-AS1, ZNF717, ACTA2-AS1, KIR2DS2, FAM99B,
MIR1224, AD11, MANCR, LINC00941, ULK4P2, LMCD1-AS1, MIR1468, MIR1470, MIR1182, MIR1287, MIR1914, MIR1296, MIR1231, MIR1299, MIR1204, MIR1306, MIR1228, MIR1203, MIR1324, MIR1181, MIR1277, MIR2053, MIR1226, MIR1268A, MIR664A,
MIR1179, MIR1202, MIR2052, MIR1290, MIR1262, LINC00882, PCNA-AS1, PITPNA-AS1, MIR670, MIR663B, MIR764, H3P41, MIR3171, MIR3188, MIR4270, MIR3117, MIR3194, MIR3131, MIR3146, MIR3178, MIR1260B, MIR4262, MIR3163, MIR3126, LINC00673,
MIR3650, MIR3662, MIR3691, MIR3928, MIR3150B, ANKRD10-IT1, GAPLINC, LINC01133, OSER1-DT, SNHG18, GAS5-AS1, LINC00963, MIR210HG, ID2-AS1, HOTAIRM1, PANTR1, CBR3-AS1, LINC01234, DSCAM-AS1, TSPOAP1-AS1, GIHCG, EGFR-AS1, SOX21-AS1, GMDS-DT, TST1,
RPL17-C18orf32, BCL2L2-PABPN1, RAB4B-EGLN2, P2RX5-TAX1BP3, ERVK-2, MIR499B, MIR4741, MIR4641, MIR4500, MIR4439, MIR4782, MIR4717, MIR4516, MIR4651, MIR4484, MIR4443, ERVK-12, ERVK-22, NNT-AS1, H3P12, MIR5590, ELMO1-AS1, ERVK-11, RB1-DT, FALEC,
HTR2A-AS1, LINC00364, ZNF385D-AS2, HOXA10-AS, HOXC13-AS, BANCR, TRERNA1, APOBEC3A_B, PGR-AS1, OPN1MW3, FOXP4-AS1, LSINCT5, BLACAT1, CCAT2, ROR1-AS1, LINC00682, SAMMSON, TRPM2-AS, SEMA3B-AS1, LINC01149, LINC01615, LNCNEF, PCAT14, MIR6089, MIR6809,
MIR6819, MIR6852, MIR6877, MIR6883, MIR7706, MIR6875, MIR6508, LINC01152, LOC102723971, SIK1B, LOC102724562, HAGLROS, TPTEP2-CSNK1E, LINC01391, PCAT29, SNHG14, WARS2-IT1, IRAIN, ENPP7P13, LOC105369748, LINC01638, LOC105378687, CCEPR, CST12P, RN7SL263P,
MCS+9.7, BUB1B-PAK6, LOC107987479, PRAL, SNORD138, LOC110366354, GPC3-AS1, CAMTA1-DT, LOC112694756, LINC02605, H3P24, H3P28, H3P30

Disease: Liver carcinoma
UMLS: C2239176
